ZNF155 (zinc finger protein 155)
Homo sapiens, ChEA3 tissue library, innate immunity

Content: genes co-expressed with the factor in samples of this tissue

Co-expressed genes (300):
ZNF77, OR52V1P, SLC2A7, OR4D1, AC005189.6, RPL30P13, LRRC34P2, CIR1P3, OR2T34, RP11-320J16.1, UGT2B10, PRPH2, SEPTIN7P4, IGLV1-62, RP11-402G3.6, DUX4L47, DUX4L32, OR8G1, GHRHR, TJP3, KRT43P, RBPJP5, CTA-292E10.7, RP11-460N20.3, RP11-162A12.3,
BANF1P2, RBPJP7, AC007283.4, NUPR2, RP1-102G20.4, CNN2P9, SLC5A4, HMGB3P1, NIFKP1, TSHR, SPDYE19P, ETF1P1, KRTAP3-1, RP1-228H13.2, RPL21P103, LSP1P1, AC069154.4, RP11-529F4.1, NUDT13, RP3-418A9.3, AC074141.1, ZNF577, IL1RAPL2, RPSAP37, RPL23AP51,
RP11-807C20.2, ZNF143, NAT9, ITPKA, UGT2B11, RBM46, RP11-263K19.8, RP11-460N20.4, AC138645.2, RPL23AP52, RP13-210D15.8, RPL5P15, HNRNPMP1, RPL23AP71, OTOG, CATSPERQ, CTA-963H5.5, RP11-94D20.1, KCNH7, PTMAP3, HNRNPCP8, AC133644.3, GCNT7, EEF1GP4, FAR2P4,
HCRTR2, OR4A49P, AC118758.1, RCC2P4, GOLGA6C, GS1-124K5.10, SCGB2B2, RPS2P1, C1QTNF7, DYDC2, RP11-240B13.2, ATP6V1E2, AC006026.1, INTS4, ALOXE3, RP11-949J7.8, SFTA3, TACO1, ZSCAN20, CRY2, GRK1, HSD17B8, RPL29P7, ARFIP2, RP11-76H14.2,
ZNF649, RP11-393I2.2, UBE2FP1, GNRH1, AC087650.1, CACNA2D3, RP11-378J18.10, MCM9, GOT2P3, BTBD10P1, PLEKHA3P1, HSPA8P15, SLC25A6P2, CCDC157, RP11-307O1.1, TMEM260, ZFP41, ZNF93, SPACDR, DPH7, RPSAP69, POLRMTP1, RP11-475E11.2, CTD-2022H16.3, VN1R81P,
RP11-191A15.1, CTB-1048E9.7, MED17, KIAA1210, C17orf100, ANXA9, RP11-288K12.1, HFM1, SLC44A4, FERP1, LLFOS-48D6.2, THAP9, RPSAP18, RPL7P51, CWF19L1, MTFR1L, RP13-585F24.1, TYW2, H3P44, RPL5P6, RPL32P29, GJD4, MYL10, CTD-2554C21.1, TCAM1P,
FBXL12, SRP68, KLKP1, AL355480.3, TPRX1, YWHAQP6, AC066615.1, RP11-256K7.1, KRT18P59, GATB, RP3-507I15.1, RP11-368M16.3, AC016734.2, COL20A1, TMEM187, RP11-289K10.1, ZNF615, PTCHD3P1, PIGH, IGSF1, AKR1B10, OR2T3, TAF9, TESK2, RPL3P12,
ZUP1, RARRES2P1, AL590235.1, RP11-335G20.7, RPL7AP31, MTND5P14, VCF2, GAPDHP39, CFAP157, NRF1, TTC6, AC010412.1, AC022405.1, MRPS9, RP11-274B21.12, EIF2B4, RAMACL, ZNF230, GS1-124K5.12, RP11-346I3.2, CATSPERH, AL358852.1, ASGR2, MTERF3, PEF1,
VPS35L, RPL7AP11, RP1-140J1.4, RP11-203I2.2, RP11-701I24.1, RP1-168P16.3, CKLF-CMTM1, RP11-253E3.1, CCNYL2, TMCO2, SUB1P1, AC007238.1, RP11-69L16.5, ZSCAN21, MRPL10, RP11-472I20.5, LA16C-17H1.3, ZNF35, RPL7AP8, RP11-24M17.5, RHBDD3, CCT6A3P, ZNF346, HEXIM2, EIF3D,
MRI1, AC022210.2, RP11-261C10.7, SPDYE2B, SCX, CCDC144CP, RP11-766H1.1, YJU2B, TEFM, SENP8, HMGB1P8, RP11-73E6.2, RPL21P8, MED7, TBCC, CYLC2, XX-CR54.1, AC003006.7, ZNF222, AGAP10P, DDX19B, RNF185, WFDC3, RPS6P16, CNBD1,
MRPS31P4, SYPL2, ESS2, RP11-392P7.1, RMP64, COX17P1, ANKRD49, TYW1, RP11-464D20.2, KYAT3, DAO, BLTP3B, XBP1P1, RP11-1084A12.1, UCP3, PHKG2, EIF6, RP11-480N24.4, ZNF790, CLPS, NFX1, ZNF350, TRAF3IP3, Z98941.1, PISD,
H3C4, BAAT, TLCD4-RWDD3, TEX12, SIRAL1, TAS2R5, TEX11, SDHAP1, LANCL2, MYNN, RP11-383F6.1, LRWD1, HERPUD2, ZNF587B, MROH2B, AC079325.6, HMGB1P16, CEP164P1, RP11-1060J15.3, RP11-142L1.3, SRMP2, EEF1DP6, RP5-1061H20.3, OR11H12, FAM90A16
